Organism: Caenorhabditis elegans
Source: WormEnrichr library Anatomy AutoRIF
Set type: genes linked to the term through PubMed papers that mention both

Genes (16):
pgp-1, erm-1, flp-17, wts-1, hmp-2, sec-8, egl-45, fath-1, sod-3, act-5, isp-1, egl-6, pkc-3, pgp-13, acs-22, ifg-1

Gene list: digestive tract
